# Inner membrane complex

Organism: Homo sapiens
Source: Enrichr library Jensen COMPARTMENTS
Set type: proteins located in a subcellular compartment
Resource: http://compartments.jensenlab.org/

Genes (414):
GJA1, WIPI1, DOK4, RHBDL1, MAIP1, NDUFA1, PTPMT1, SLC25A29, SLC25A3, COL6A1, GHITM, TAFAZZIN, CIMAP2, SLC25A5, EPPIN, MCUR1, XK, MFN2, ALB, CALM3, LPP, COQ4, TFAM, NUP210, MRPL36,
DSPP, MT-CYB, ETV7, ATP23, METTL17, HADHA, PLA2G1B, DYM, ACAA1, HADH, TRK-TTT3, PARL, TIMM10, SPINK1, NDUFAF7, CPT1A, DLAT, KANSL3, GRPEL1, FLII, ATAD3A, PHB1, GNAS, MORC1, RPL10,
INO80, GYPE, SLC25A24, LETM1, DIPK2A, COX5A, ABCB8, SKAP2, PRDM10, UCP1, SRPRA, DNAJC19, PSD, PRELID1, CFAP410, NNT, MED12L, GATD3, C9, PPA1, VDAC3, SLC25A14, DHFR2, AK2, SURF1,
LOXL1, DIABLO, ACSL1, GFER, POU3F1, PSD2, NDUFS7, NDUFA11, HMGA2, E7EVK2, COA3, HSPD1, GJC3, NLN, MRPS12, OPA1, PTGS1, GOLPH3, NSFL1C, COX4I1, TIMM8A, TSPO, TOMM20, CTSC, MSS51,
WNK1, COQ2, WDR7, IRF6, PTS, SCT, SLC25A10, SIK1, VPS26C, APOOL, CYB5A, EEF1A1, SLC25A6, MPV17, PRB2, ARPP21, MICU2, CHCHD1, ABCB7, NALCN, FDX1, HPR, LCMT2, CCL15, OGDH,
MDH1, TIMM22, AWAT2, TXN, SPANXA1, ATP5ME, PHB2, HSPB6, RHO, COQ8A, TRA-TGC7, POLR2C, SMOX, SDSL, ISM1, FNTA, TNFRSF11A, NDUFA5, SLC35A1, SCIN, DECR1, TOMM7, MFN1, POMC, BPI,
SEC11A, PPP1R8, AQP8, MTG1, GYPA, PAM16, COPA, VDAC1, SLC25A4, GDPD4, MIPEP, CHCHD4, STAR, SPG7, SSBP1, CKMT2, SLC25A38, MFF, PET117, THOP1, SLC25A20, CHDH, MDH2, FBXO8, COPRS,
DNM1, SLC4A1AP, COX18, CHCHD6, DNLZ, DDX21, SLC25A1, KCNMB4, TRIAP1, TCTA, GAGE12G, ACAA2, ATP11A, HRC, SLC25A11, GALP, MARCHF5, RIC1, CLEC5A, APEX1, INS, DEFB104B, OMA1, NDUFB6, PPA2,
ABCB10, CTRB1, PCYT2, TMEM65, PRTG, TMEM11, B4GALNT1, CALM2, ARRDC3, SP100, ATP5IF1, BCL2A1, ANXA6, ATP4A, PTDSS1, DEFB104A, NSG2, YME1L1, TIMM9, PRR16, NDUFB11, ANO3, PTDSS2, CAMP, WDTC1,
TAP2, GALM, DUSP18, CALM1, S100A8, SERINC1, MAGT1, SLC25A25, VDAC2, COL27A1, OTC, DENR, DGKE, TF, MRS2, MICOS13, COPG1, HSPA4, NDUFAF5, LHPP, RIBC2, DHODH, RAD51, MIEF2, NME4,
CKM, AFG3L2, ATP5PO, NDUFS4, DHFR, PRELID3B, TIMM50, RNF112, CHCHD3, TIMM21, DEFA5, STARD7, DECR2, FBXW10B, IPMK, HIGD1A, SEC11C, TIMM13, DCTD, LEP, SLC25A27, MICOS10, SLC27A1, TRIM8, CYP2B6,
TIMM10B, CCL15-CCL14, ALX4, STAB2, MTCH1, CYC1, SLC25A13, SLC25A12, FIS1, IMMT, POLR2H, NME1, SOD1, EPHA3, LONP1, NIPSNAP1, MCU, MT-ATP6, DEFB118, APOO, ROMO1, TIMM23, PPIG, MRPL13, COX19,
MGAM, CDIPT, BRSK2, ATP12A, GLI2, COQ3, COQ7, EPHA2, LEMD3, XPNPEP3, ZDHHC9, COA4, BAG6, COPB1, HMSD, SRI, TIMM44, UCP3, CCDC85B, DAZAP2, TOMM40, STS, THTPA, DGKD, TSHZ1,
BCL2L1, REXO1L1P, NEU3, TRAIP, DNM1L, CYP11A1, PYURF, CCL26, SLC8B1, UQCRFS1, COQ6, BMX, HTRA2, TNFAIP1, NDUFS6, SAMM50, MORN1, TOMM70, PRB1, MCUB, GLYCTK, BRSK1, COX20, PHF12, SCP2,
MRPL51, LAP3, PET100, TIMM23B, TOMM22, SLC25A21, ATP5MF, RMND1, MICU1, CD248, SLC25A23, UCP2, COA7, STARD3, GAGE12I, EMD, MSRB1, MOGAT2, DNAJC11, TMEM126A, TMEM126B, FBXW10, MPV17L2, MRPL48, ABCB5,
ADSL, FDXR, PGLYRP2, KCNJ8, HTRA1, NT5M, NIPSNAP2, LYZ, MT1M, ABCG4, SLC25A26, ITM2B, COQ8B, LBR, PISD, TTR, CS, ACSM1, OXA1L, UGT1A4, TIMMDC1, CYCS, FKBP2, HADHB, UQCRC1,
R3HCC1L, PDSS1, LHFPL5, GLDN, CPT2, SALL1, TIMM17A, EPPIN-WFDC6, MTX2, ANXA5, CAMK2N2, MXI1, MTG2, PPIF
